Transcription factor: ONECUT1 (one cut homeobox 1)
Species: Homo sapiens
Database: ChEA3 tissue library, innate immunity
Content: genes co-expressed with the factor in samples of this tissue

Co-expressed genes (300):
FP325317.1, RP11-381O7.3, MKRN6P, MTND1P35, ZNF541, CTC-412M14.5, RP11-57A24.2, RP11-208G20.3, MRGPRE, RP11-44K6.5, FGFR3P5, CSN1S2AP, LARP7P4, RP11-346C16.6, OR4A46P, OR2G3, RP11-344N17.13, MRPS21P2, RP11-552J9.14, RP11-508N12.3, XIRP2, RP11-486M3.3, LY6G6F, COX7BP2, RPL7P29,
RP5-1003J2.4, RP11-621H8.1, BOLA2P3, SEPTIN7P6, ADAM1A, AC093166.1, RP11-578F21.3, PCDHB19P, ADAMTS13, RP11-347C12.12, CNN2P2, RP11-57G10.1, RP11-30L15.4, DUX4L34, DDX53, RP11-15E1.6, CCR9, RP11-927P21.12, RP11-59O2.1, CLRN1, OCM, ANKRD55, RPL6P7, MYO1H, PDLIM1P1,
RPL7P31, RPL7P52, RS1, CCDC190, KRT18P5, RPS17P13, RP11-449H3.1, ZNF586, PRELID1P3, RP11-457K10.2, RP11-494K3.2, RP11-126F18.2, PMPCAP1, ANKRD20A2P, RP1-179N16.3, CYSLTR2, DCLRE1CP1, SAP18P3, RP11-527L4.9, FAM185BP, RP11-164H5.1, AKR1B1P7, PIK3R6, TPO, YIPF7,
RP11-5N19.3, AC105402.3, RP11-21G15.1, AAAS, RP11-501C14.7, RPL35AP32, RPL23AP11, ZNF613, HLA-DQB2, RP11-170M17.2, ZNF433, ATP5PBP1, RP11-467L19.8, NIFKP3, KCNJ10, RP11-972K6.1, GUSBP4, RPL12P16, KRT18P59, RP11-403F21.4, FTLP14, RDH8, RP11-313M3.1, FAM221B, KATNBL1P6,
RPS23P6, LDHAP2, S100B, MAOB, AC073464.7, MTCO2P11, CHRNG, AC004074.4, RPSAP5, RCC2P7, RP11-574E24.3, C19orf33, SMIM18, OR9N1P, VN1R2, GPR174, ANKRD20A1, DSCR8, DLGAP3, LGALS9C, GSTA9P, SMPDL3B, CAMKMT, AC138649.1, TASP1,
TNRC18P3, COQ10A, RP11-236F9.2, TMEM198, CARM1LP, RP11-208G20.2, TMEM232, ST6GALNAC1, KHDRBS2, RPL23AP32, GPX6, SULT6B1, BTF3P5, AC024937.2, RP11-407P15.1, TSEN2, NIP7P3, CHMP4BP1, RP11-460E7.8, MTND6P9, ZFP91-CNTF, FDPSP3, ISX, CTSLP8, PNPLA5,
ZP2, RRH, CTC-493P15.2, C3P1, RP11-259P15.4, ALPP, RP11-619A10.1, ZNF705A, FOXRED2, ATP5MC2P3, RP11-392E22.5, TUBB4BP2, RP11-328P23.2, AC012513.4, SOD1P3, RP4-814D15.2, PDZD9, LRRC37A3, ZNF346, RP11-583F24.6, RP11-182E14.1, RDM1, RP11-10L12.2, CEP78, INPP4B,
STAB2, SPACA9, GBA1LP, RP11-403D15.1, CSH1, RIMBP2, PMS2P6, OR6C72P, ZNF234, TYRO3P, MPP3, SLC38A4, OR1S2, RPS2P28, BIVM, CTC-273B12.7, TM4SF18, RNF225, NMS, AC068134.10, FRG2HP, MEOX2, KARS1P1, PPY2P, HOXA4,
TMEM131L, OR4A16, KBTBD7, SSC5D, AC115115.4, ZDHHC1, SLC25A1P3, ASCL4, HMGB3P4, NDRG2, AC254944.1, CYP4F29P, PKHD1, GPR82, RP11-793H13.12, TRBVB, ANKRD20A7P, FUNDC2P4, FAM169BP, RP11-723O4.3, AC009302.2, SMPD4P2, RP1-272E8.2, RP11-275I14.2, KRT18P57,
RP11-322D14.1, ZNF154, DUX4L16, RPS27P22, KCTD13, FDX1P2, CLK3P2, GTF2IP6, RP11-49K24.5, RP11-106D4.3, ZDHHC20P4, OR52M1, NACAP7, CTD-3233P19.7, RP11-775L16.1, POM121L6P, AC016694.2, PRDM9, RP11-526K21.2, OR1S1, OR4K17, RP11-70K10.2, RP11-403I13.10, OR5D14, MTCO2P3,
NDUFB4P8, NDUFA5P3, CTD-2195M18.2, OR2X1P, RP11-760D2.12, HMGN2P30, RP11-430H12.2, AC009945.4, SLC25A15P3, RP5-892G5.2, HLA-Z, ZNF705B, DMBT1, TRAV18, AC010086.1, GPR32, CYMP, IGHV3-11, RP11-562A8.1, KRTAP5-4, EVX1, RP11-622J9.1, RP11-263C24.3, DEFB132, CIMIP2C,
AC141272.1, HMGB1P45, ZNF29P, ALOX12P2, HPR, SMARCE1P5, RHOQP1, HNRNPA1P71, YBX1P8, FMR1NB, CAPN13, TMEM256P2, REXO1L6P, C6orf58, RNF138P1, POM121L14P, RP11-777F6.3, RP11-361M10.3, CIAPIN1P, ZFP64, ZNF564, RP1-27O5.3, HMGN1P18, KRT8P3, TAS2R43
